Kinase: VRK1 (VRK serine/threonine kinase 1)
Organism: Homo sapiens
Source: KEA3, HIPPIE library
Content: binding partners from HIPPIE

Interacting proteins (72):
RPS29, CYP1A1, RPS19, EGFR, KRT90P, RPS14, SUB1, IRS4, RPL22, RPS3, RBM25, AURKB, RPL37A, GOLGB1, TFAP4, VRK3, RCC1, JUN, FEN1, TFG, RPL23, VIM, PYM1, NBN, GFAP,
FGB, EIF2AK2, RPL29, COIL, SERPINB5, RPS3A, SNW1, HSPA8, RNF8, H2BC21, HSD3B2, TRIM25, USP47, SLC38A7, RPS23, FAU, RAN, RPL36A, DSP, GTF2E2, HSPA5, RPL35, DCD, PLK3, TP53BP1,
FOXA1, NEFH, RPS4X, H1-2, TP53, SF3B5, RPL23A, S100A9, ATF2, HSPD1, SRPK2, HRNR, ATXN2L, VPS52, HSPA9, RPS11, RACGAP1, SOX2, TRMT1L, VRK1, H2AX, SNRNP27
